Gene list: HCC1428
Species: Homo sapiens
Database: Harmonizome dataset COSMIC Cell Line Gene CNV Profiles
Description: disease: adenocarcinoma (mammary gland primary) (Cell Line Ontology, CLO_0003637)
Set type: cell line
Association: gene-cell line associations by copy number variation of gene across cell lines
Measurement: copy number variation by microarray

High copy number (181):
RAB2A, CA8, CLVS1, RBM12B-AS1, RBM12B, NKAIN3, CIBAR1-DT, CIBAR1, TMEM67, LOC100130298, LINC02906, TRIQK, ASPH, MIR4470, RAB22A, FLJ46284, CPNE3, RIPK2, RUNX1T1, CIMIP1, SLC7A13, DCAF13, ATP6V0D2, OTUD6B, APCDD1L,
VAPB, OSGIN2, REXO1L2P, PSKH2, PEX2, RMDN1, ZFHX4, CNGB3, MIR4661, WWP1, APCDD1L-DT, ZFHX4-AS1, PPP4R1L, DECR1, DCAF4L2, NBN, CALB1, PIP4P2, SLC26A7, LINC00534, IL7, CNBD1, ZFAND1, SLC10A5, CHMP4C,
SNX16, PKIA, IMPA1, DCSTAMP, ZC2HC1A, LRP12, LOC101241902, DPYS, HEY1, STMN2, FABP5, FABP9, MRPS28, PMP2, FABP4, FABP12, ZBTB10, PAG1, MIR5708, RSPO2, ENY2, RIMS2, TPD52, SYBU, EMC2,
NUDCD1, TRHR, EIF3E, ZNF704, CBLN4, EBAG9, PKHD1L1, TMEM74, ZFPM2, ANGPT1, KCNV1, ABRA, OXR1, DOK5, FAM135B, RAD21-AS1, RAD21, UTP23, CYP24A1, TSHZ2, MIR3610, MIR4756, AARD, ZNF217, PFDN4,
EIF3H, SUMO1P1, BCAS1, LINC00536, SLC30A8, MED30, MAL2, TNFRSF11B, COLEC10, DSCC1, CCN3, ENPP2, SAMD12-AS1, TAF2, EXT1, DERL1, SAMD12, SACK1A, ZHX2, SACK1A-AS1, C8orf76, DEPTOR, MIR4663, KLHL38, RNF139,
HAS2-AS1, TYW2, ATAD2, MTBP, NTAQ1, SNTB1, ZHX1, FBXO32, HAS2, TMEM65, NDUFB9, TATDN1, MTSS1, ANXA13, MRPL13, COL14A1, FER1L6-AS1, FAM91A1, SNORA31, ZNF572, SQLE, FER1L6, WASHC5, NSMCE2, TRIB1,
LINC00861, LRATD2, CCDC170, ESR1, TOX, SDCBP, FAM110B, NSMAF, PCAT1, UBXN2B, CYP7A1, CHD7, E2F5, RBIS, CA2, CA3, LRRC69, LRRCC1, CA13, MMP16, TMEM64, CA1, NECAB1, SNORA51, RALYL,
CCAT1, MIR2053, CSMD3, TRPS1, LINC00226, SNORD112

Low copy number (27):
SIRT3, BET1L, RIC8A, CIMAP1A, CHRFAM7A, LINC02249, BOP1, MROH1, GPAA1, OPLAH, SPATC1, MAF1, CYC1, DGAT1, EXOSC4, HSF1, GRINA, SHARPIN, WDR97, C8orf33, LGALS7B, LGALS4, CNTN6, UGT2B28, MAP2K4,
OR51A4, SIGLEC14
